Compound: mefloquine
Species: Homo sapiens
Database: DSigDB
Evidence: approved drug, PubChem bioassay activity

Targets (3):
- STK33 (serine/threonine kinase 33)
- TDP1 (tyrosyl-DNA phosphodiesterase 1): Potency 7.3078 uM; Potency 8.1995 uM
- KCNH2 (potassium voltage-gated channel subfamily H member 2): IC50 5.49541 uM; IC50 5.62341 uM
